Set: Bone U2-OS BTO:0001938 CYTO BioRep3 heavy
Species: Homo sapiens
Database: Enrichr library ProteomicsDB 2020
Set type: proteins with high abundance in a cell line or tissue by mass spectrometry
Resource: https://www.proteomicsdb.org/

Genes (169):
SENP6, RPS27, POLI, RPL34, CCT8, ITGB8, VARS1, ATOX1, CHRAC1, FLNA, RPS11, CROCC, RGL2, PHF21A, HSP90AB1, SNX14, ADISSP, STARD13, PHF12, MTMR10, RPL7, CDO1, EPG5, RPL21, EPC1,
IL18, RPS15, RPL3, SIK2, ARHGAP39, SRXN1, LDHA, SERBP1, HMGB2, RPS23, RPL38, DUT, PALLD, CASZ1, RPL22L1, FKBP4, RPS18, CCT7, ZBTB2, RPL23A, MAGEC1, WWP1, METTL2A, TYMS, RPS21,
RPL31, AHCY, TWF1, EIF4A1, VCP, RPL10, DYNC1H1, RPL18, FCER1G, GTF2IRD1, BLM, MAGEB2, DYNLT1, CAP1, RPL18A, NME1, QPRT, PTPN23, ABL2, UBE2D3, PLXNA2, CDK1, CSPP1, RBP1, ARHGDIA,
PCNP, TPM3, RPL13, CETN2, PKM, RPL15, MTHFD1, PLEKHG3, RPS28, RPL29, AHDC1, CKS2, RPL35, HMGCS1, LYST, EIF2S3, PFDN1, ADAT1, RPL22, NAA50, UBE2S, SREBF2, REXO2, IQSEC2, RPL8,
BCOR, ARPC3, SFN, RPS13, CCT6A, FABP5, TCP11L1, FBXO11, FAAP100, EIF4B, RPL19, RPS9, BTF3L4, CALB2, PSMB2, LATS1, MYH9, EVI5, CAD, PSMD2, USP40, NARF, TRERF1, PBK, PTMS,
FLNC, RPS24, RPL27, RPS12, WRAP73, MAP1A, KDM6A, RPS25, CCT2, EEF2, MYL6, RPS20, CBFA2T2, BARD1, PMM1, TTC21B, IMPDH2, UBE2O, CHORDC1, RAN, TPCN1, CKS1B, TNRC18, TBX3, PPIL1,
NDEL1, REST, RPL10A, TP53I3, TNRC6C, LMTK2, TUBGCP6, TCHP, RPL13A, RPS15A, EPRS1, RPL36, RSBN1, CCT3, RPS19, PAICS, EEF1G, LDHB, FASN
